# Tonsil-L2-CD16+CD56- NK

Organism: Homo sapiens
Source: Enrichr library Azimuth 2023
Set type: marker genes of a cell type
Resource: https://azimuth.hubmapconsortium.org/

Genes (9):
CXCR2, FGFBP2, CXCR1, FCGR3A, SH2D1B, GZMA, CX3CR1, IL18RAP, GNLY
